ventricular system development (GO:0021591)
Danio rerio, FishEnrichr library GO Biological Process GeneRIF Predicted zscore

Set type: genes predicted for the term from their co-expression with genes already linked to it

Genes (82):
- actn2b (actinin, alpha 2b)
- aqp8a.1 (aquaporin 8a, tandem duplicate 1)
- bmp10 (bone morphogenetic protein 10)
- cav1 (caveolin 1)
- cdh2 (cadherin 2, type 1, N-cadherin (neuronal))
- cdh5 (cadherin 5)
- cdon (cell adhesion associated, oncogene regulated)
- creb3l2 (cAMP responsive element binding protein 3 like 2)
- ednraa (endothelin receptor type Aa)
- efemp2a (EGF-like fibulin extracellular matrix protein 2a)
- efnb2b (ephrin B2b)
- egfl7 (EGF like domain multiple 7)
- eng (endoglin)
- ephb4b (eph receptor B4b)
- fbn3 (fibrillin 3)
- fgf10a (fibroblast growth factor 10a)
- fgf3 (fibroblast growth factor 3)
- fosl2 (FOS like 2, AP-1 transcription factor subunit)
- foxc1a (forkhead box C1a)
- frem1b (Fras1 related extracellular matrix 1b)
- gas6 (growth arrest specific 6)
- gata5 (GATA binding protein 5)
- gata6 (GATA binding protein 6)
- ghrb (growth hormone receptor b)
- gli2a (GLI family zinc finger 2a)
- gna12a (G protein subunit alpha 12a)
- heg1 (heart development protein with EGF like domains 1)
- hes1 (hes family bHLH transcription factor 1)
- hmcn2 (hemicentin 2)
- hspb11 (heat shock protein, alpha-crystallin-related, b11)
- hspb7 (heat shock protein family B (small) member 7)
- igf2b (insulin like growth factor 2b)
- il6st (interleukin 6 cytokine family signal transduce)
- inppl1a (inositol polyphosphate phosphatase like 1a)
- ism1 (isthmin 1)
- jam3b (junctional adhesion molecule 3b)
- kank3 (KN motif and ankyrin repeat domains 3)
- kcnh6a (potassium voltage-gated channel subfamily H member 6a)
- kdm6ba (lysine demethylase 6Ba)
- kdr (kinase insert domain receptor (a type III receptor tyrosine kinase))
- kdrl (kinase insert domain receptor like)
- krt8 (keratin 8)
- lamb1a (laminin subunit beta 1a)
- ldb3a (LIM domain binding 3a)
- lrrc39 (leucine rich repeat containing 39)
- mcamb (melanoma cell adhesion molecule b)
- mef2ca (myocyte enhancer factor 2ca)
- meox1 (mesenchyme homeobox 1)
- mical2a (microtubule associated monooxygenase, calponin and LIM domain containing 2a)
- msrb3 (methionine sulfoxide reductase B3)
- net1 (neuroepithelial cell transforming 1)
- notch1b (notch receptor 1b)
- nppa (natriuretic peptide A)
- nppb (natriuretic peptide B)
- plod1a (procollagen-lysine, 2-oxoglutarate 5-dioxygenase 1a)
- popdc1 (popeye domain cAMP effector 1)
- popdc2 (popeye domain cAMP effector 2)
- prdm1a (PR domain containing 1a, with ZNF domain)
- rbm24a (RNA binding motif protein 24a)
- rnf207b (ring finger protein 207b)
- rock2a (rho-associated, coiled-coil containing protein kinase 2a)
- smad1 (SMAD family member 1)
- socs3a (suppressor of cytokine signaling 3a)
- spry4 (sprouty homolog 4 (Drosophila))
- srgap2 (SLIT-ROBO Rho GTPase activating protein 2)
- sulf1 (sulfatase 1)
- tbx20 (T-box transcription factor 20)
- tgfb3 (transforming growth factor, beta 3)
- tie1 (tyrosine kinase with immunoglobulin-like and EGF-like domains 1)
- tmem88a (transmembrane protein 88 a)
- tnfrsf1a (tumor necrosis factor receptor superfamily, member 1a)
- tnnt2a (troponin T type 2a (cardiac))
- tpm4a (tropomyosin 4a)
- trpv4 (transient receptor potential cation channel, subfamily V, member 4)
- unc45b (unc-45 myosin chaperone B)
- vclb (vinculin b)
- vgll4b (vestigial-like family member 4b)
- wnt5b (wingless-type MMTV integration site family, member 5b)
- wwtr1 (WW domain containing transcription regulator 1)
- yap1 (Yes1 associated transcriptional regulator)
- zbtb16a (zinc finger and BTB domain containing 16a)
- zeb1b (zinc finger E-box binding homeobox 1b)
